# Leukodystrophy

Organism: Homo sapiens
Source: Enrichr library Rare Diseases GeneRIF ARCHS4 Predictions
Set type: genes associated with a disease
Resource: https://www.ncbi.nlm.nih.gov/gene/about-generif

Genes (200):
RAB7B, CARNS1, MAG, OPALIN, VSIG4, ATP6V1E1, ITPK1, PLA2G7, CERS1, CERCAM, HEXA, PRKAR1B, SLC26A11, NR1H3, KIAA0930, QDPR, SFXN5, PNMA8B, SLC22A17, PACSIN1, LILRB4, SLC15A3, HAPLN2, TSC22D4, NRXN2,
GPRC5B, GABRD, PLP1, FTL, STAB1, CNP, CDK18, MYRF, MBP, NDRG2, OLIG1, ABCA2, CD63, LMTK1, CD81, PRR18, CD68, PLEKHB1, CPLX2, TREM2, CTSD, SIRPA, LRPAP1, ATP6V0C, B3GAT1,
IFI30, PMP2, FA2H, FGF1, DNAJC6, MAPK8IP1, STX1B, AGAP3, PAQR6, MTSS2, CLCN7, PKD2L1, SLAIN1, SIRT2, ERMN, GPR37L1, DLG4, GM2A, ASPNAT, BRSK1, DNAJB2, CHADL, SLC25A23, SLC17A7, SPRYD3,
AQP4, PLAUR, TRPM2, SEMA6B, TUBB4A, SYNGR1, CLDND1, S100B, LHPP, GFAP, CLIP2, ETNPPL, ACP5, MOBP, PPIF, SEPTIN4, ATP1A2, WI2-1896O14.1, WBP2, DAGLA, FBXL16, CREG1, ATP6V0A1, ATP1B2, LGMN,
C1QC, GAS7, LYNX1, DBNDD2, SRCIN1, SCN1B, TPPP, CRYAB, NACC2, TTYH2, KCNJ10, PLEKHM2, PLD3, ARHGEF4, HCN2, ACAP3, SPTBN4, ADORA1, ABHD12, CAMK2B, RUNDC3A, DAAM2, CPLX1, MAPRE3, PLEKHH1,
SLC25A18, FAIM2, CTSB, ABR, GPR37, CNDP1, LGI3, CST3, PLXNB3, MAP6D1, GRIN1, MAPK8IP2, TOLLIP, PSD, ATP6V1F, NCS1, PHYHIP, NCDN, IL17D, TMEM235, CAMK1, PEX5L, MTURN, SOX8, RNH1,
THRA, TMEM144, CEND1, GABBR1, SCD5, CABP1, SLC6A1, SLCO2B1, MAP3K10, ACP2, RASSF4, ATP6AP1, DNM1, CAPG, MMP9, CADM4, BCAP31, PTGDS, SNAP25, GRINA, PCDHGC3, TP53INP2, TOM1, IGSF8, EFHD1,
CAMK2A, ZCCHC24, APOE, PPP1R14A, APLP1, ADAM11, DPP7, SORT1, GNAO1, CTSZ, ABHD8, SYN1, KCNJ9, CTSL, ACO2, AK5, CA11, NAPA, RNASE1, TMEM151A, GRN, C1QA, KIF5A, MOG, ARL8A
